Organism: Gallus gallus
Source: Gene Ontology annotations
Aspect: biological process
Evidence codes: IEA electronic annotation

Genes annotated directly (2):
- DAB2 (DAB adaptor protein 2): involved in, IEA
- NKD1 (naked cuticle homolog 1): involved in, IEA

GO term: positive regulation of Wnt signaling pathway, planar cell polarity pathway
Any process that activates or increases the frequency, rate or extent of Wnt signaling pathway, planar cell polarity pathway.
Identifier: GO:2000096
Synonyms: positive regulation of PCP pathway; positive regulation of Wnt receptor signaling pathway, planar cell polarity pathway; positive regulation of Wnt receptor signalling pathway, planar cell polarity pathway; positive regulation of Wnt-activated signaling pathway, planar cell polarity pathway
Parent terms: is a positive regulation of non-canonical Wnt signaling pathway; is a regulation of Wnt signaling pathway, planar cell polarity pathway
Regulates: positively regulates Wnt signaling pathway, planar cell polarity pathway
